MRPS30
Homo sapiens, miEAA, miRTarBase mature

microRNAs (33):
hsa-miR-146a-5p, hsa-miR-146b-5p, hsa-miR-16-2-3p, hsa-miR-1827, hsa-miR-195-3p, hsa-miR-3190-5p, hsa-miR-3926, hsa-miR-3929, hsa-miR-4478, hsa-miR-4649-3p, hsa-miR-4722-5p, hsa-miR-4729, hsa-miR-4768-3p, hsa-miR-485-5p, hsa-miR-548av-5p, hsa-miR-548k, hsa-miR-548n, hsa-miR-548s, hsa-miR-5696, hsa-miR-570-3p, hsa-miR-6508-5p, hsa-miR-665, hsa-miR-6746-5p, hsa-miR-6771-5p, hsa-miR-6808-5p,
hsa-miR-6849-3p, hsa-miR-6884-5p, hsa-miR-6893-5p, hsa-miR-7153-5p, hsa-miR-7160-5p, hsa-miR-8054, hsa-miR-8067, hsa-miR-940
